engulfment of target by autophagosome
Saccharomyces cerevisiae S288C, Gene Ontology annotations

The membrane invagination process by which an autophagosomal membrane surrounds an object that will be degraded by macroautophagy.

Identifier: GO:0061736
Parent terms: is a membrane invagination; part of autophagosome assembly
Aspect: biological process
Evidence codes: NAS non-traceable author statement

Genes annotated directly (4):
- VTC3 (vacuolar transporter chaperone): involved in, NAS PMID:17079729
- VTC1 (Vtc1p): involved in, NAS PMID:17079729
- VTC4 (Vtc4p): involved in, NAS PMID:17079729
- VTC2 (vacuolar transporter chaperone): involved in, NAS PMID:17079729

Complexes and other annotated entities (2):
- Vacuolar transporter chaperone complex, VTC2 variant: involved in, NAS PMID:17079729
- Vacuolar transporter chaperone complex, VTC3 variant: involved in, NAS PMID:17079729
